SNS Related Adrenal Cortex Response
Homo sapiens, Enrichr library Elsevier Pathway Collection

Set type: genes taking part in a curated pathway
Resource: http://www.transgene.ru/disease-pathways/

Genes (27):
ACE, ADCYAP1, ADRA1A, ADRA1B, ADRA1D, ADRA2A, ADRA2B, ADRA2C, ADRB1, ADRB2, ADRB3, AGT, AGTR1, DBH, EGR1, GNAQ, GNAS, ITPR1, NGF, PLCB1, PNMT, RAPGEF3, REN, SLC18A3, SLC8A1,
TH, VIPR1
